Gene list: RAC3 21632823 ChIP-Seq H3396 Human
Species: Homo sapiens
Database: Enrichr library ChEA 2022
Study: PMID:21632823
Set type: target genes near binding peaks of a transcription factor in ChIP experiments
Resource: https://maayanlab.cloud/chea3/

Genes (1559):
ABCC1 ABCG1 ABHD12 ABHD2 ABL1 ABLIM2 ACBD7 ACHE ACOX3 ACP6 ACSS1 ACTL6B ACTR5 ADAM17 ADAM8 ADAMTS8 ADAMTS9 ADAMTSL2 ADCY9 ADIPOQ ADRB3 AGFG2 AGPAT1 AGPAT3 AGTR1
AHCTF1 AHSP AIFM1 AJAP1 AKAP13 AKAP7 AKAP8 AKR1C2 AKT1S1 ALDH1A2 ALDOA ALG10 ALLC ALPI AMELX AMPD1 AMZ1 ANAPC4 ANGPTL1 ANGPTL4 ANK3 ANKFN1 ANKHD1 ANKRD1 ANKRD22
ANKRD24 ANKRD28 ANKRD36B ANKRD42 ANP32A ANTXR1 ANXA13 AP1B1 AP1G1 AP2A2 APBA2 APBB1 APBB2 APBB3 APOBEC1 APOC1 APOL2 APOM ARCN1 ARF4 ARHGAP17 ARHGAP27 ARHGAP36 ARL10 ARL15
ARL6IP1 ARPC2 ARRDC2 ARSJ ASAH1 ASAP2 ASB16 ASCC3 ASCL2 ASGR2 ASH1L ASRGL1 ASXL2 ATAD1 ATG7 ATG9B ATP1B1 ATP1B2 ATP2A1 ATP2A2 ATP2B1 ATP2B4 ATP6V1G2 ATRNL1 AURKC
B3GNT7 BAAT BAG1 BAG2 BAK1 BDNF BECN1 BEND3 BGN BHLHE40 BLCAP BMP4 BMP6 BMPER BNIP1 BOLA1 BPGM BPY2C BRF2 BRI3BP BRPF1 BTBD8 BTG1 BTN3A1 BTN3A3
BTNL3 BTNL9 BZW1 C1QA C1QTNF8 C2CD2 C2CD4A C3 CA7 CABP7 CACNA2D1 CAMK1 CAMK1G CAMK4 CAMKK1 CANX CAPN1 CAPN12 CAPZA1 CARD10 CARD14 CASKIN1 CBFA2T2 CBX7 CC2D2B
CCDC110 CCDC18 CCDC43 CCDC54 CCDC81 CCDC86 CCDC88A CCDC90B CCKAR CCL13 CCL24 CCL4 CCNB1IP1 CCNG1 CCNL2 CCNT2 CCR2 CCT4 CD101 CD109 CD200R1 CD244 CD248 CD276 CD300LF
CD37 CD4 CD5L CDC23 CDC27 CDC42EP4 CDC42SE2 CDH5 CDK12 CDK2 CDK20 CDK3 CDKN2C CDR2L CDV3 CEACAM19 CEACAM20 CEBPB CELA2B CELF1 CELF3 CELF4 CEND1 CENPB CEP120
CEP152 CEP68 CEP76 CFC1 CFHR2 CGA CGNL1 CGREF1 CGRRF1 CHCHD5 CHCHD7 CHD1 CHD9 CHI3L1 CHKA CHMP4C CHRDL1 CHRDL2 CHRNA4 CHRNB3 CIB3 CILP CIZ1 CLDN12 CLDN14
CLDN15 CLDN9 CLEC10A CLEC12A CLEC3A CLEC4E CLNK CLPTM1 CLTCL1 CMIP CMTM1 CMTM4 CNN1 CNTN4 CNTNAP5 COCH COG1 COG8 COL18A1 COL25A1 COL5A1 COPE COPG2 COPS2 COPS6
CORT COX7A2L CPAMD8 CPLX3 CPSF4L CPT1A CREBBP CRLF1 CRP CRTAP CRTC3 CRY2 CS CSE1L CSNK1G1 CSNK1G2 CSRP2 CST7 CSTF3 CTNNBIP1 CTSF CTSK CTXN2 CUL4A CWF19L2
CWH43 CXCL10 CYB5D2 CYBA CYFIP2 CYP19A1 CYP24A1 CYP26A1 CYP2A7 CYP2W1 CYP3A4 CYP3A5 CYP4A11 CYP4A22 CYP4F12 CYP8B1 CYSLTR2 CYTH2 CYTH3 DAAM2 DAG1 DAZL DCAF10 DCAF4L2 DCDC2
DCLK3 DCP1A DCST1 DCTPP1 DDI2 DDR2 DDRGK1 DDX19A DDX27 DDX43 DDX50 DEAF1 DEFB115 DEFB128 DEGS1 DENND4B DGKE DGKG DHH DHRS7B DHX40 DIAPH2 DLX6 DNA2 DNAJA1
DNAJB5 DNAJC14 DNAJC3 DNLZ DNM1L DNMT3L DOCK3 DOCK4 DOHH DOK4 DPEP2 DPF1 DPH2 DPP3 DPY19L2 DPY19L4 DPYSL5 DQX1 DRP2 DTNB DUSP15 DUSP16 DUSP2 DUSP21 DUSP23
DVL3 E2F2 EARS2 ECD ECSCR EDC3 EDDM3A EDF1 EFCAB9 EFHB EFNA4 EGF EGFL7 EIF2A EIF3B EIF4EBP3 ELF1 ELF3 ELMO3 ELOVL4 ELSPBP1 EMX2 ENTPD3 ENY2 EPDR1
EPHB4 EPO ERCC4 ERLIN1 ERLIN2 ESRP1 ETFB ETHE1 ETV7 EVI5L EXD1 EXOSC4 EXOSC6 EYA2 EYA3 EZH2 FABP12 FAM124B FAM13A FAM153B FAM50B FANCD2 FANCE FANCI FASTKD1
FAU FBN1 FBN3 FBP2 FBXL17 FBXL19 FBXL6 FBXO31 FBXO43 FBXO45 FBXO47 FCAR FCER1A FCGBP FCGR2A FCGR2C FCHO1 FCHO2 FCRL2 FEM1A FES FEV FGD3 FGF20 FGF9
FGFR4 FGR FH FHDC1 FHIT FHL2 FKBP15 FLOT1 FLOT2 FLRT1 FLYWCH2 FMO2 FN1 FOXD4 FOXF1 FOXJ3 FOXO4 FOXS1 FRAS1 FRG2C FURIN FUT2 FUZ FXYD2 FZD1
FZD9 GAB2 GAB3 GABARAP GABRB1 GABRR3 GAGE12F GAGE13 GALK1 GALR2 GALT GAMT GANAB GAPDH GAS2L3 GATA2 GBP1 GCAT GCG GCK GDF15 GDF3 GDF5 GDPD1 GFER
GFI1B GFOD2 GGTLC1 GIMAP2 GJA3 GK3 GLCCI1 GLDC GLE1 GLIS3 GLRX GLTP GLYAT GMEB2 GMIP GNA13 GNA15 GNB1 GNE GNG10 GNG13 GNG2 GNMT GNRHR GOLGA6D
GPR137 GPR171 GPR35 GPR6 GPR84 GPR87 GPRC6A GPX3 GPX4 GRAP GRB2 GREB1 GRIP2 GRK5 GRPEL2 GSTA2 GSTK1 GSTM2 GSTM5 GTPBP1 GTSF1L GXYLT1 GZF1 HAGHL HAPLN2
HAUS3 HAUS5 HBA1 HBA2 HCRTR1 HDAC11 HDGF HEATR6 HEG1 HERC1 HERC6 HESX1 HGFAC HHIPL1 HIGD1C HIP1 HIPK1 HIPK4 HK1 HLA-DQB1 HLTF HNF4G HNRNPAB HNRNPUL1 HOMER2
HOMEZ HOOK2 HORMAD1 HOXA13 HOXA9 HOXB7 HOXC10 HPCAL4 HPDL HRCT1 HRH2 HRH4 HS2ST1 HS3ST6 HSD11B1 HSD17B10 HSD17B8 HSD3B7 HSFX2 HSP90AB1 HSPA4 HSPA9 HSPB9 HSPBP1 HTN1
HTR1D HTR2B HTRA1 HYDIN IAH1 ICAM5 ICOSLG IDH2 IFRD1 IFRD2 IFT70A IGDCC3 IGF2 IGF2BP2 IGFBP4 IGFL4 IL10RA IL17B IL17C IL17RE IL1R2 IL1RN IL27 IL32 IL6R
IL7 ILF2 IMMP2L IMPDH1 IMPDH2 INF2 INPP5A INPP5K INPPL1 INSC INSM1 INSR INTS2 IPO7 IQSEC3 IQUB IRF1 IRF9 ISOC1 ISX ITGB1BP1 ITGB6 ITIH3 ITIH5 ITPK1
IVD IVL JMJD1C JPH2 JSRP1 KANK2 KAT5 KBTBD2 KCNA7 KCNAB2 KCNG3 KCNG4 KCNH2 KCNJ8 KCNK3 KCNN4 KCNQ5 KCNV1 KCTD17 KDELR2 KDM2B KIAA1614 KIF14 KIF16B KIF20B
KIF21A KIF21B KIF3A KIF3C KIN KLC1 KLF11 KLF15 KLF4 KLHDC1 KLHL11 KLHL25 KLHL29 KLK12 KLK4 KLK5 KLK7 KLKB1 KPNA4 KPNA5 KREMEN2 KRT14 KRT17 KRT32 KRT36
KRT38 KRT5 KRT6A KRT71 KRT74 KRT86 KRTAP10-10 KRTAP10-4 KRTAP11-1 KRTAP12-1 KRTAP19-7 KRTAP27-1 KRTAP4-2 KRTAP5-10 KRTAP6-3 KRTAP9-9 KTI12 KYNU LACRT LAD1 LAMB4 LAYN LCE3A LCE3C LCE4A
LCN6 LDHC LECT2 LELP1 LEP LEPROTL1 LEUTX LGALS1 LGALS12 LGALS14 LGALS3BP LGALS7B LILRA2 LILRA4 LILRA5 LILRB4 LIMS1 LIPI LMLN LOC391322 LOC93622 LPIN2 LRCH3 LRIT2 LRP6
LRRC36 LRRC37A3 LRRC47 LRRC69 LRRCC1 LRSAM1 LSM14A LSM3 LY6D LY6G5C LY96 LYPD3 MAFB MAGEA6 MAGEB10 MAN1B1 MAN2A2 MAP1LC3B2 MAP2K2 MAP3K13 MAP3K14 MAPK15 MARK1 MARVELD3 MAS1L
MAST1 MATN2 MBLAC1 MBNL1 MBTPS1 MCC MCFD2 MCM3 MCOLN1 MED13 MED15 MED9 MEIS1 MEPE MEST METTL13 METTL9 MFHAS1 MGRN1 MIA3 MID2 MIF4GD MIIP MIS12 MLF1
MLN MLYCD MMP3 MNX1 MOCS3 MORF4L1 MOSPD1 MPDU1 MPRIP MPV17L MPZL2 MRGPRX3 MRPL11 MRPL35 MRPL49 MRPL50 MRPS23 MS4A13 MS4A14 MS4A7 MSI2 MTBP MTCH2 MTDH MTFMT
MTIF3 MTMR9 MTOR MTPAP MTUS2 MUC12 MUC16 MUC17 MUC21 MUS81 MX2 MYADM MYEF2 MYF6 MYH13 MYH3 MYL2 MYO18A MYO9B MYOZ1 MYPOP MYT1L N4BP2L2 NAA15 NAA38
NADK NAGPA NAP1L5 NAPB NAT14 NCCRP1 NCK1 NCOA1 NCOA3 NDUFA10 NDUFC2 NDUFS4 NEIL2 NEURL4 NEUROG3 NEXN NFE2L1 NFS1 NFYA NGDN NHERF4 NHLH1 NICN1 NINL NIPAL1
NKAIN1 NKD1 NKPD1 NKX2-2 NKX2-5 NLRC4 NLRP10 NLRP2 NMI NMNAT3 NOP14 NOSIP NOTCH4 NPEPPS NPFFR2 NPHS2 NPNT NPTX2 NR1D2 NR2C2 NR2E1 NR2F6 NR4A1 NRF1 NRGN
NRP1 NSL1 NT5C2 NT5DC3 NTAN1 NTN3 NTN4 NTNG1 NUCB2 NUDT16 NUDT16L1 NUDT6 NUDT9 NUF2 NUP43 NUP62 NUP93 NUTF2 NYX OCIAD1 OCRL OGFOD2 ONECUT3 OPN4 OR10H4
OR1B1 OR1F1 OR1L8 OR1S2 OR2AG1 OR2J3 OR4C45 OR4L1 OR52J3 OR52L1 OR5B21 OR5F1 OR5M3 OR6C1 OR6C65 OR6K6 OR6N1 OR6N2 OR6S1 OR6Y1 OR7G2 OR8D2 OR8S1 OR9A2 OR9I1
OSCAR OSM OSTN OTOL1 OTOP1 P2RX5 P2RY6 PADI2 PAK4 PAMR1 PAPSS1 PARD3 PARP10 PARVB PAX2 PC PCDH20 PCDHA4 PCDHB8 PCDHGA5 PCGF6 PCOLCE PCP4L1 PCSK9 PDCD6
PDCD7 PDE12 PDE1B PDGFA PDGFB PDHA1 PDLIM4 PDPN PEBP1 PEF1 PELP1 PFAS PFKL PGD PGRMC2 PHF21B PHF7 PHRF1 PID1 PIGH PIGZ PIK3AP1 PIN1 PINK1 PIP5KL1
PIPOX PITX3 PKD2L2 PKHD1 PKN3 PLA2G4A PLA2G4F PLAC9 PLAT PLCD4 PLEC PLEKHG6 PLEKHH2 PLEKHN1 PLEKHO1 PLIN5 PLK2 PLXNA4 PMAIP1 PMM2 PMPCA PNN PNOC PNPLA8 PNPT1
POLR2E POLR3G POLRMT POP7 POPDC3 PORCN POTEA POU2F1 POU5F1 POU6F1 PPARG PPFIA4 PPIAL4C PPIL1 PPM1D PPM1E PPM1M PPP1R14B PPP1R14C PPP1R3E PPP1R9A PPP2R3B PPP2R5D PPRC1 PPTC7
PRAM1 PRAMEF1 PRAMEF11 PRDM11 PRDM15 PRELP PRICKLE4 PRKACA PRKCB PRKCZ PRKDC PRMT8 PROM2 PRPF8 PRR14 PRR5 PRR5L PRRX1 PRSS21 PRSS27 PRSS36 PRSS48 PSMB11 PSMD2 PTAFR
PTCH1 PTGDS PTGER4 PTGFRN PTPN21 PTPRCAP PTPRJ PTPRU PTTG1IP PWP2 PWWP2A PWWP2B PYGO2 QTRT1 RAB11FIP3 RAB11FIP4 RAB17 RAB35 RAB3D RAB6C RAB8B RABEPK RAD21L1 RAD51 RADIL
RANBP6 RAP2B RASGRP1 RASGRP2 RASL10B RASL11A RASSF3 RASSF4 RBAK RBBP5 RBL1 RBM14 RBM18 RBM4 RBM4B RBM6 RCC1 RCN1 RCN3 RCOR1 RDM1 REEP4 REG4 RERE RFC2
RFX5 RGS12 RHOH RIMS4 RIPK1 RIPK2 RLN2 RNASE10 RNF103 RNF113A RNF113B RNF114 RNF148 RNF169 RNF181 RNF19A RNF34 ROBO1 RPL10 RPL32 RPL35A RPS19BP1 RPS3A RPS6KA1 RPS6KA5
RPS9 RPSA RPTN RPTOR RPUSD1 RPUSD3 RRBP1 RRH RRN3 RRP12 RSBN1 RSPH3 RSPO4 RTP2 RUFY1 RUFY4 RUMY2 RUSC2 RXRA S100A10 S100A7 S1PR5 SAAL1 SAC3D1 SACK1G
SBNO2 SCG5 SCGB1D4 SCN5A SCOC SCRT2 SCUBE2 SCYL1 SDC3 SEC14L2 SEC14L4 SEC14L5 SEC31B SECISBP2 SEH1L SELPLG SENP2 SENP3 SEPHS2 SERPINA12 SERPINB1 SERPINB8 SERPINC1 SF3B1 SFXN5
SGPP2 SH2D6 SH3GLB2 SH3KBP1 SH3PXD2A SHANK1 SHARPIN SHB SHC3 SHISA2 SHKBP1 SHQ1 SIAH1 SIAH3 SIGLEC12 SIGLEC16 SIGLEC5 SIGMAR1 SIRAL2 SIRT5 SIX5 SLAMF9 SLBP SLC10A3 SLC10A4
SLC13A3 SLC1A6 SLC20A1 SLC22A7 SLC25A20 SLC26A11 SLC28A2 SLC29A1 SLC2A10 SLC2A5 SLC30A10 SLC30A5 SLC30A6 SLC34A1 SLC35A3 SLC35C1 SLC35E4 SLC35F2 SLC39A13 SLC44A2 SLC44A4 SLC67A1 SLC6A1 SLC6A11 SLC6A3
SLC7A8 SLC9A3 SLC9A5 SLCO4A1 SLFN12 SLIT2 SMAD6 SMARCB1 SMC2 SMPDL3B SMTNL2 SMUG1 SNAI2 SNAI3 SNAPC4 SNRK SNRPC SNRPF SNX3 SNX31 SOD3 SOHLH2 SORCS1 SORCS2 SORCS3
SORD SOX13 SOX21 SPAST SPATA13 SPATA21 SPATC1 SPDYE3 SPDYE4 SPEM1 SPIRE1 SPMAP2 SPRED3 SPRR2D SPTAN1 SPTBN1 SPTLC1 SRCAP SRP68 SRPRB SRRM4 SSBP2 SST SSTR5 SSX1
ST3GAL2 ST3GAL5 ST6GALNAC6 ST8SIA3 ST8SIA5 STAB2 STAP2 STAT5A STC1 STEAP3 STK16 STOM STOML2 STT3A STX12 SULF2 SULT1C3 SULT1C4 SUPT4H1 SUSD1 SUV39H1 SV2A SYAP1 SYCE2 SYCP2L
SYDE1 SYNGAP1 SYNGR1 SYNPR SYT13 SYT5 SYT8 TACO1 TACR1 TADA2A TADA3 TAF1C TAF4B TAF6 TAF7L TAF8 TAOK2 TAS1R2 TAS2R20 TAT TBC1D22A TBC1D24 TBC1D8B TBL3 TBX4
TCEAL8 TCF23 TCL1B TCTN2 TDRD6 TEKT2 TERT TEX14 TFAP2C TFAP4 TFCP2 TFF1 TFIP11 TGFBR2 TGIF2 TGM6 TGM7 THADA THBS2 THUMPD3 TIE1 TIGD6 TINAGL1 TINF2 TIPE3
TKTL1 TLK2 TM4SF1 TMC6 TMC7 TMCO4 TMEM128 TMEM134 TMEM150A TMEM170A TMEM18 TMEM184A TMEM201 TMEM214 TMEM37 TMEM52 TMEM8B TMEM9B TMIGD2 TMT1A TNFRSF17 TNFRSF1B TNFSF18 TNIK TNK1
TNKS TNNT3 TOMM40L TOMM5 TOR3A TP53INP1 TP53RK TPD52 TPPP3 TPTE2 TRAF3IP3 TRAFD1 TRAPPC6A TREH TREML1 TRIB1 TRIM14 TRIM24 TRIM33 TRIM38 TRIM4 TRIM46 TRIM55 TRIM7 TRIP4
TRNAU1AP TROAP TRPM6 TRPV1 TRRAP TSC22D1 TSEN15 TSEN2 TSHR TSSC4 TTC21A TTC23 TTC3 TTC32 TTC36 TTC8 TTC9 TTLL4 TTLL5 TUBA4B TUBB2B TUFM TULP2 TWF1 TWSG1
TYK2 U2AF2 UBASH3A UBB UBE2J2 UBE2K UBE2QL1 UBE2R2 UBE2T UBE2V1 UBL4A UBL4B UBL5 UBN1 UBTF UBXN11 UGT1A10 UGT2B7 ULBP1 ULBP3 ULK2 UNC13B UNC50 UNC80 UNC93B1
UNKL URM1 UROC1 USF2 USH1C USP17L2 USP19 USP53 USP8 UTP14A UTP14C UVRAG VAMP1 VAMP3 VANGL2 VAX1 VEGFA VEZF1 VPS18 VPS26A VPS29 VPS72 VRK1 VRK3 VSIG1
VSX2 VTI1B VTN VWA1 VWF WAC WDFY4 WDR48 WDR5B WDR91 WIPF2 WNK4 WNT6 WSCD2 WWP1 WWP2 XCR1 XKR3 XKR4 XKRX XRCC6 YIF1A YME1L1 YWHAQ YY1
ZBP1 ZC3H11A ZC3H3 ZC3H8 ZDHHC12 ZDHHC7 ZFP42 ZFR2 ZFYVE1 ZFYVE28 ZFYVE9 ZMYM1 ZNF114 ZNF143 ZNF16 ZNF165 ZNF169 ZNF189 ZNF19 ZNF217 ZNF230 ZNF239 ZNF280B ZNF282 ZNF320
ZNF329 ZNF350 ZNF385B ZNF414 ZNF432 ZNF440 ZNF444 ZNF460 ZNF497 ZNF519 ZNF529 ZNF546 ZNF548 ZNF564 ZNF574 ZNF609 ZNF616 ZNF625 ZNF665 ZNF668 ZNF676 ZNF689 ZNF703 ZNF717 ZNF747
ZNF765 ZNF792 ZNF841 ZNRF3 ZNRF4 ZRANB1 ZSCAN23 ZSCAN4 ZXDC
